Disease: familial hypertrophic cardiomyopathy
Species: Drosophila melanogaster
Database: Alliance of Genome Resources disease annotations
Description: A hypertrophic cardiomyopathy that is characterized by thickening of the heart muscle and has material basis in autosomal dominant inheritance of one or more gene mutations.
Identifier: DOID:0080326
Synonyms: familial asymmetric septal hypertrophy; familial hypertrophic cardiomyopathies; familial ventricular hypertrophy; hereditary ventricular hypertrophies; hereditary ventricular hypertrophy; obstructive asymmetric septal hypertrophy
Parent terms: is a hypertrophic cardiomyopathy; is a genetic disease
Child terms with annotated genes: hypertrophic cardiomyopathy 1 (1); hypertrophic cardiomyopathy 2 (1); hypertrophic cardiomyopathy 3 (2); hypertrophic cardiomyopathy 4 (1); hypertrophic cardiomyopathy 6 (1); hypertrophic cardiomyopathy 7 (1); hypertrophic cardiomyopathy 8 (2); hypertrophic cardiomyopathy 9 (1); hypertrophic cardiomyopathy 10 (1); hypertrophic cardiomyopathy 11 (2); hypertrophic cardiomyopathy 12 (1); hypertrophic cardiomyopathy 14 (1); hypertrophic cardiomyopathy 15 (1); hypertrophic cardiomyopathy 17 (1); hypertrophic cardiomyopathy 26 (1); autosomal dominant nonsyndromic deafness 22 (1)
Evidence codes: IEA electronic annotation

Associated genes (10):
- Cam (Calmodulin): implicated via orthology, IEA based on CALM3 (Hsa)
- Corin (corin): implicated via orthology, IEA based on CORIN (Hsa)
- Fhos (Formin homology 2 domain containing): implicated via orthology, IEA based on FHOD3 (Hsa)
- Mhc (Myosin heavy chain): implicated, CEA (Mhc<1>|P{Mhc.R146N}unspecified) PMID:30102150; CEA (Mhc<10>|P{Mhc.R249Q}unspecified) PMID:30950055; CEA (Mhc<10>|P{Mhc.R146N}unspecified) PMID:30102150
- Mlc2 (Myosin light chain 2): implicated via orthology, IEA based on MYL2 (Hsa)
- MnM (myomesin and myosin binding protein): implicated via orthology, IEA based on MYBPC3 (Hsa)
- sqh (spaghetti squash): implicated via orthology, IEA based on MYL9 (Hsa)
- Tm1 (Tropomyosin 1): implicated via orthology, IEA based on TPM1 (Hsa)
- Tm2 (Tropomyosin 2): implicated via orthology, IEA based on TPM1 (Hsa)
- up (upheld): implicated via orthology, IEA based on TNNT2 (Hsa)

Further genes annotated to more specific terms (12):
- Act57B (Actin 57B)
- Act88F (Actin 88F)
- bt (bent)
- cher (cheerio)
- jar (jaguar)
- jp (junctophilin)
- Mlc-c (Myosin light chain cytoplasmic)
- Mlc1 (Myosin alkali light chain 1)
- Mlp84B (Muscle LIM protein at 84B)
- SNF4Agamma (SNF4/AMP-activated protein kinase gamma subunit)
- Vinc (Vinculin)
- wupA (wings up A)
